Organism: Homo sapiens
Source: miEAA, GO Annotations indirect mature

microRNAs (17):
hsa-miR-202-5p hsa-miR-204-5p hsa-miR-211-5p hsa-miR-26b-5p hsa-miR-335-5p hsa-miR-337-3p hsa-miR-3685 hsa-miR-384 hsa-miR-4446-5p hsa-miR-4464 hsa-miR-4748 hsa-miR-4755-5p hsa-miR-5006-3p hsa-miR-5087 hsa-miR-623 hsa-miR-6832-3p hsa-miR-8068

microRNA set: antigen processing and presentation of peptide antigen via MHC class II (GO:0002495)
